Organism: Mus musculus
Source: DIANA-TarBase v9

Targets supported by HITS-CLIP (7):
- Caprin1 (cell cycle associated protein 1)
- Ccnd2 (cyclin D2)
- Cd44 (CD44 antigen)
- Mcm2 (minichromosome maintenance complex component 2)
- Pbx2 (pre B cell leukemia homeobox 2)
- Pkm (pyruvate kinase, muscle)
- Wsb1 (WD repeat and SOCS box-containing 1)

microRNA: mmu-miR-5623-5p
